# regulation of rhodopsin mediated signaling pathway (GO:0022400)

Organism: Drosophila melanogaster
Source: FlyEnrichr library GO Biological Process 2018
Set type: genes annotated to a Gene Ontology biological process

Genes (16):
- Cam (Calmodulin)
- Camta (Calmodulin-binding transcription activator)
- inaC (inactivation no afterpotential C)
- norpA (no receptor potential A)
- stops (slow termination of phototransduction)
- rdgB (retinal degeneration B)
- inaD (inactivation no afterpotential D)
- rdgA (retinal degeneration A)
- ninaC (neither inactivation nor afterpotential C)
- ktub (king tubby)
- Arr2 (Arrestin 2)
- Gbeta76C (G protein beta subunit 76C)
- Lrpprc2 (Leucine-rich pentatricopeptide repeat containing 2)
- Fbxl4 (F box and leucine-rich-repeat gene 4)
- Arr1 (Arrestin 1)
- rdgC (retinal degeneration C)
